positive regulation of DNA replication
Arabidopsis thaliana, Gene Ontology annotations

Any process that activates or increases the frequency, rate or extent of DNA replication.

Identifier: GO:0045740
Synonyms: up regulation of DNA replication; up-regulation of DNA replication; upregulation of DNA replication
Parent terms: is a regulation of DNA replication; is a positive regulation of DNA metabolic process
Regulates: positively regulates DNA replication
Child terms with annotated genes: positive regulation of DNA-templated DNA replication (12)
Aspect: biological process
Evidence codes: IBA biological aspect of ancestor; IMP mutant phenotype

Genes annotated directly (1):
- ICK1 (Cyclin-dependent kinase inhibitor family protein): acts upstream of or within, IMP PMID:15749764 | involved in, IBA

Genes annotated directly: involved in, IBA (7):
- KRP6 (KIP-related protein 6)
- AT2G32710 (Cyclin-dependent kinase inhibitor family protein)
- CTC1 (conserved telomere maintenance component 1)
- ICK3 (Cyclin-dependent kinase inhibitor family protein)
- ICK5 (Cyclin-dependent kinase inhibitor family protein)
- ICK6 (inhibitor/interactor with cyclin-dependent kinase)
- KRP2 (KIP-related protein 2)

Further genes annotated to more specific terms (11):
OSB4, CCS52A2, OSB3, MTSSB, DEK1, AT3G18580, PTAC9, ABP1, LGO, CR4, OSB1
